Gene group: Slc17 family of organic anion transporters (SLC17)
Species: Drosophila melanogaster
Database: FlyBase gene groups
Identifier: FBgg0000698
Parent terms: subgroup of Transmembrane carrier proteins (SLC)

Members (27):
NaPi-T CG9825 CG12490 dmGlut VGlut CG7091 MFS10 CG2003 MFS9 MFS15 MFS17 CG9254 MFS14 CG9826 CG15096 CG6978 CG3036 MFS1 CG18788 CG30265 MFS12 Picot CG9864 CG7881 MFS18
CG3649 MFS3
